Organism: Drosophila melanogaster
Source: Gene Ontology annotations
Aspect: molecular function
Evidence codes: IBA biological aspect of ancestor; IEA electronic annotation; IMP mutant phenotype; ISM sequence model; ISS sequence or structural similarity

Genes annotated directly (36):
- brn (brainiac): enables, IBA
- Ugt301D1: enables, IEA; IBA; ISM PMID:33815151
- Ugt302C1: enables, IEA; ISS; IBA; ISM PMID:33815151
- Ugt302E1: enables, IEA; IBA; ISM PMID:33815151
- Ugt302K1: enables, IEA; IBA; ISM PMID:33815151
- Ugt303A1: enables, IEA; IBA; ISM PMID:33815151
- Ugt303B1: enables, IEA; IBA; ISM PMID:33815151
- Ugt303B2: enables, IEA; IBA; ISM PMID:33815151
- Ugt303B3: enables, IEA; IBA; ISM PMID:33815151
- Ugt304A1: enables, IEA; IBA; ISM PMID:33815151
- Ugt305A1: enables, IEA; IBA; ISM PMID:33815151
- Ugt307A1: enables, IEA; IBA; ISM PMID:33815151
- Ugt316A1: enables, IEA; IBA; ISM PMID:33815151
- Ugt317A1: enables, IEA; IBA; ISM PMID:33815151
- Ugt35A1: enables, IEA; ISS; IBA; ISM PMID:33815151
- Ugt35B1: enables, IMP PMID:41344624; IEA; ISS; IBA; 1 more
- Ugt35C1: enables, IEA; IBA; ISM PMID:33815151
- Ugt35D1: enables, IEA; IBA; ISM PMID:33815151
- Ugt35E1: enables, IEA; IBA; ISM PMID:33815151
- Ugt35E2: enables, IEA; IBA; ISM PMID:33815151
- Ugt36A1: enables, IEA; IBA; ISM PMID:33815151
- Ugt36D1: enables, IEA; IBA; ISM PMID:33815151
- Ugt36E1: enables, IEA; IBA; ISM PMID:33815151
- Ugt36F1: enables, IEA; ISS; IBA; ISM PMID:33815151
- Ugt37A1: enables, IEA; IBA; ISM PMID:33815151
- Ugt37A2: enables, IEA; IBA; ISM PMID:33815151
- Ugt37A3: enables, IEA; IBA; ISM PMID:33815151
- Ugt37B1: enables, IEA; IBA; ISM PMID:33815151
- Ugt37C1: enables, IEA; IBA
- Ugt37C2: enables, IEA; IBA; ISM PMID:33815151
- Ugt37D1: enables, IEA; IBA; ISM PMID:33815151
- Ugt37E1: enables, IEA; IBA; ISM PMID:33815151
- Ugt49B1: enables, IEA; ISS; IBA; ISM PMID:33815151
- Ugt49B2: enables, IEA; IBA; ISM PMID:33815151
- Ugt49C1: enables, IEA; IBA; ISM PMID:33815151
- Ugt50B3: enables, IEA; IBA; ISM PMID:33815151

Further genes annotated to more specific terms (80):
beta3GalTII Pgant1 CG9171 sxc GalT1 Uggt fng CG8708 Plod Pgant5 CG31776 beta4GalNAcTB CG18558 GlcAT-I Pgant35A beta4GalNAcTA CG11357 Pgant4 Pgant3 shams CG3253 Chs2 GlcAT-S rumi Glys
CG34057 CG15483 CG8668 PIG-A Mgat1 GlcT Tps1 Mgat4b CG3119 ttv CG11149 Alg13 Pgant8 Xxylt Pgant7 Mgat3 beta4GalT7 kkv Gyg tgy Pgant6 Chpf CG11384 GlcAT-P alpha4GT1
CG2983 CG9109 alpha4GT2 CG34452 CG30037 CG12910 CG3038 Mgat4a CG34451 CG8673 Mgat2 botv CG12715 CG10000 Chsy CG3655 Eogt CG31915 CG31139 Csgalnact CG9395 C1GalTA Pgant2 wol CG30036
oxt CG2975 CG34056 sotv Pgant9

GO term: UDP-glycosyltransferase activity
Catalysis of the transfer of a glycosyl group from a UDP-sugar to a small hydrophobic molecule.
Identifier: GO:0008194
Parent terms: is a glycosyltransferase activity
Child terms with annotated genes: acetylglucosaminyltransferase activity (17); acetylgalactosaminyltransferase activity (19); glucuronosyltransferase activity (26); UDP-galactosyltransferase activity (27); UDP-glucosyltransferase activity (8); UDP-xylosyltransferase activity (5)
